GO term: sulfur amino acid transport
Species: Escherichia coli K-12
Database: Gene Ontology annotations
Description: The directed movement of amino acids containing sulfur (cystine, methionine and their derivatives) into, out of or within a cell, or between cells, by means of some agent such as a transporter or pore.
Identifier: GO:0000101
Synonyms: sulphur amino acid transport
Parent terms: is a carboxylic acid transport; is a nitrogen compound transport; is a sulfur compound transport
Child terms with annotated genes: L-cystine transport (4); methionine transport (5); L-cysteine transport (9)
Aspect: biological process
Evidence codes: IDA direct assay; IEP expression pattern

Genes annotated directly (2):
- tcyP (cystine/sulfocysteine:cation symporter): acts upstream of or within, IDA PMID:27481704
- yijE (cystine exporter): acts upstream of or within, IEP PMID:25346166

Further genes annotated to more specific terms (14):
- metQ (L-methionine/D-methionine ABC transporter membrane anchored binding protein)
- yjeH (L-methionine/branched chain amino acid exporter)
- cydC (heme ABC transporter subunit CydC)
- bcr (multidrug efflux pump Bcr)
- tcyN (cystine ABC transporter ATP binding subunit)
- metN (L-methionine/D-methionine ABC transporter ATP binding subunit)
- tcyL (cystine ABC transporter membrane subunit)
- eamA (cysteine/O-acetylserine exporter EamA)
- cyuP (L-cysteine importer)
- metI (L-methionine/D-methionine ABC transporter membrane subunit)
- tcyJ (cystine ABC transporter periplasmic binding protein)
- eamB (cysteine/O-acetylserine exporter EamB)
- cydD (heme ABC transporter subunit CydD)
- nlpA (lipoprotein-28)
